# mitotic DNA replication

Organism: Schizosaccharomyces pombe
Source: Gene Ontology annotations
Aspect: biological process
Evidence codes: IBA biological aspect of ancestor; IEA electronic annotation; IMP mutant phenotype

Any nuclear DNA replication that is involved in a mitotic cell cycle.

Genes annotated directly (2):
- cdc1 (DNA-directed DNA polymerase delta subunit Cdc1): involved in, IEA
- mcm6 (MCM DNA helicase complex subunit Mcm6): involved in, IMP PMID:7865880; IBA

Further genes annotated to more specific terms (56):
pcf2, mcm5, pcf1, psf1, rad52, cdc17, ubp15, sap1, cdc24, fml1, cdc6, rnh202, mcm3, cdc18, cdc20, mrc1, fml2, cdt1, dpb2, pcf3, fbh1, spb70, nup132, drc1, mcm7,
ctp1, rnh203, exo1, SPOM_SPCC737.07C, pmt3, dna2, orc5, pfh1, rqh1, pcn1, cdm1, rad51, dpb3, rfc5, rfc1, rad50, pol1, sld3, rfc2, mcl1, rfc3, cdc27, mgs1, cdc45, rpn10,
srs2, dpb4, rnh1, mcm4, rfc4, mcm2

Identifier: GO:1902969
Synonyms: DNA replication involved in S phase involved in mitotic cell cycle; DNA replication involved in S-phase involved in mitotic cell cycle; mitotic cell cycle DNA replication; mitotic nuclear cell cycle DNA replication
Parent terms: is a nuclear DNA replication; is a mitotic cell cycle process
Child terms with annotated genes: mitotic DNA replication initiation (17); mitotic DNA replication preinitiation complex assembly (2); DNA strand elongation involved in mitotic DNA replication (18); mitotic pre-replicative complex assembly (3); Okazaki fragment processing involved in mitotic DNA replication (7); removal of RNA primer involved in mitotic DNA replication (4); mitotic DNA replication maintenance of fidelity (17)
